PC(20:4(5Z,8Z,11Z,14Z)/20:4(8Z,11Z,14Z,17Z))
Homo sapiens, Harmonizome dataset HMDB Metabolites of Enzymes

Link: http://www.hmdb.ca/metabolites/HMDB08444
Set type: metabolite
Association: protein-metabolite associations by manual literature curation
Measurement: association by literature curation

Genes (77):
- ABCB4 (ATP binding cassette subfamily B member 4)
- APOA5 (apolipoprotein A5)
- ARFGAP1 (ARF GTPase activating protein 1)
- ATP10A (ATPase phospholipid transporting 10A (putative))
- ATP10B (ATPase phospholipid transporting 10B (putative))
- ATP10D (ATPase phospholipid transporting 10D (putative))
- ATP11A (ATPase phospholipid transporting 11A)
- ATP11B (ATPase phospholipid transporting 11B (putative))
- ATP11C (ATPase phospholipid transporting 11C (ATP11C blood group))
- ATP8A1 (ATPase phospholipid transporting 8A1)
- ATP8A2 (ATPase phospholipid transporting 8A2)
- ATP8B1 (ATPase phospholipid transporting 8B1)
- ATP8B2 (ATPase phospholipid transporting 8B2)
- ATP8B3 (ATPase phospholipid transporting 8B3)
- ATP8B4 (ATPase phospholipid transporting 8B4 (putative))
- ATP9A (ATPase phospholipid transporting 9A)
- BDH1 (3-hydroxybutyrate dehydrogenase 1)
- CEPT1 (choline/ethanolamine phosphotransferase 1)
- CHKA (choline kinase alpha)
- CHPT1 (choline phosphotransferase 1)
- CLC (Charcot-Leyden crystal galectin)
- LCAT (lecithin-cholesterol acyltransferase)
- LPCAT1 (lysophosphatidylcholine acyltransferase 1)
- LPCAT2 (lysophosphatidylcholine acyltransferase 2)
- LPCAT3 (lysophosphatidylcholine acyltransferase 3)
- LRAT (lecithin retinol acyltransferase)
- LYPLA1 (lysophospholipase 1)
- LYPLA2 (lysophospholipase 2)
- MOGAT2 (monoacylglycerol O-acyltransferase 2)
- PCTP (phosphatidylcholine transfer protein)
- PCYT1A (phosphate cytidylyltransferase 1A, choline)
- PCYT1B (phosphate cytidylyltransferase 1B, choline)
- PEBP1 (phosphatidylethanolamine binding protein 1)
- PEBP4 (phosphatidylethanolamine binding protein 4)
- PEMT (phosphatidylethanolamine N-methyltransferase)
- PITPNA (phosphatidylinositol transfer protein alpha)
- PITPNB (phosphatidylinositol transfer protein beta)
- PITPNM1 (phosphatidylinositol transfer protein membrane associated 1)
- PITPNM2 (phosphatidylinositol transfer protein membrane associated 2)
- PITPNM3 (PITPNM family member 3)
- PLA2G10 (phospholipase A2 group X)
- PLA2G12A (phospholipase A2 group XIIA)
- PLA2G12B (phospholipase A2 group XIIB)
- PLA2G15 (phospholipase A2 group XV)
- PLA2G1B (phospholipase A2 group IB)
- PLA2G2A (phospholipase A2 group IIA)
- PLA2G2C (phospholipase A2 group IIC)
- PLA2G2D (phospholipase A2 group IID)
- PLA2G2E (phospholipase A2 group IIE)
- PLA2G2F (phospholipase A2 group IIF)
- PLA2G3 (phospholipase A2 group III)
- PLA2G4A (phospholipase A2 group IVA)
- PLA2G4B (phospholipase A2 group IVB)
- PLA2G4C (phospholipase A2 group IVC)
- PLA2G4D (phospholipase A2 group IVD)
- PLA2G4E (phospholipase A2 group IVE)
- PLA2G4F (phospholipase A2 group IVF)
- PLA2G5 (phospholipase A2 group V)
- PLA2G6 (phospholipase A2 group VI)
- PLB1 (phospholipase B1)
- PLCD3 (phospholipase C delta 3)
- PLD1 (phospholipase D1)
- PLD2 (phospholipase D2)
- PLD3 (phospholipase D family member 3)
- PLD4 (phospholipase D family member 4)
- PLD6 (phospholipase D family member 6)
- PLSCR1 (phospholipid scramblase 1)
- PLSCR2 (phospholipid scramblase 2)
- PLSCR3 (phospholipid scramblase 3)
- PLSCR4 (phospholipid scramblase 4)
- PLSCR5 (phospholipid scramblase family member 5)
- PLTP (phospholipid transfer protein)
- PNPLA6 (patatin like domain 6, lysophospholipase)
- PTDSS1 (phosphatidylserine synthase 1)
- SCGB1A1 (secretoglobin family 1A member 1)
- SGMS1 (sphingomyelin synthase 1)
- SGMS2 (sphingomyelin synthase 2)
